Phenotype: abdominal 2 neuroblast NB3-5
Species: Drosophila melanogaster
Database: FlyBase phenotype annotations (phenotypic class, or the anatomical structure affected)
Description: Any neuroblast NB3-5 (FBbt:00001375) that is part of some abdominal segment 2 (FBbt:00000023).
Identifier: FBbt:00003594
Synonyms: A2 neuroblast 9; A2 neuroblast NB3-5; abdominal 2 dorso-lateral neuroblast; abdominal 2 neuroblast 9; abdominal 2 neuroblast NB3-5; neuroblast 9 of abdominal segment 2
Parent terms: is a abdominal neuroblast NB3-5; is a anterior abdominal neuroblast; part of abdominal segment 2

Genes whose perturbation gives this phenotype (1):
- mud (mushroom body defect): mud<2> PMID:8313986
